Set: PMC10290283-biol-2022-0622-sm3.pdf-410-ZNF35 ZNF35
Species: Homo sapiens
Database: Enrichr library Rummagene transcription factors
Study: PMC10290283
Set type: gene sets mined from supplementary tables of open-access papers
Resource: https://rummagene.com/

Genes (32):
- COPZ2 (coat protein complex I subunit zeta 2)
- GLIPR1L2 (GLIPR1 like 2)
- CFAP70 (cilia and flagella associated protein 70)
- ISM2 (isthmin 2)
- WNT3A (Wnt family member 3A)
- OPN5 (opsin 5)
- A4GNT (alpha-1,4-N-acetylglucosaminyltransferase)
- POLR3D (RNA polymerase III subunit D)
- NKX2-8 (NK2 homeobox 8)
- NFIC (nuclear factor I C)
- BRMS1L (BRMS1 like transcriptional repressor)
- CSNK1G2 (casein kinase 1 gamma 2)
- ROR2 (ROR family WNT receptor 2)
- EZH2 (enhancer of zeste 2 polycomb repressive complex 2 subunit)
- KDR (kinase insert domain receptor)
- ADCY6 (adenylate cyclase 6)
- CPA1 (carboxypeptidase A1)
- SPIDR (scaffold protein involved in DNA repair)
- RAB8A (RAB8A, member RAS oncogene family)
- HMGA2 (high mobility group AT-hook 2)
- CLEC4F (C-type lectin domain family 4 member F)
- GRPEL1 (GrpE like 1, mitochondrial)
- GRK3 (G protein-coupled receptor kinase 3)
- CPAP (centrosome assembly and centriole elongation protein)
- ZYX (zyxin)
- WNT9B (Wnt family member 9B)
- ANXA10 (annexin A10)
- BEND2 (BEN domain containing 2)
- CHCHD4 (coiled-coil-helix-coiled-coil-helix domain containing 4)
- RBP2 (retinol binding protein 2)
- NOP58 (NOP58 ribonucleoprotein)
- CFAP126 (cilia and flagella associated protein 126)
